Organism: Caenorhabditis elegans
Source: WormEnrichr library GO Biological Process AutoRIF Predicted zscore
Set type: genes predicted for the term from their co-expression with genes already linked to it

Genes (200):
C52B9.8 K02A6.3 nhr-20 R04E5.8 ldb-1 unc-26 attf-4 lit-1 ksr-1 F28C1.3 tag-278 pkn-1 dpy-22 aex-3 chd-3 unc-16 let-526 madd-2 nhl-3 rpm-1 jmjd-3.1 nhr-4 sax-3 mbk-2 pqn-80
mml-1 rgs-6 somi-1 C05E11.3 csnk-1 ptrn-1 kpc-1 wnk-1 sup-37 syd-2 plc-1 jac-1 rho-1 unc-103 Y67D8C.9 dpy-27 C16H3.3 daf-19 spat-3 daf-1 bed-2 sup-26 dep-1 F33G12.6 din-1
cbp-1 magu-2 let-19 lin-17 vab-3 ZK287.1 spc-1 nrx-1 F57G12.1 mig-15 frm-7 zfp-1 sup-12 shn-1 ddr-2 che-3 egl-27 hif-1 egl-19 hlh-30 nlr-1 hda-4 mab-20 lron-11 M02E1.1
F46H5.4 pha-4 sor-1 nhr-46 dys-1 Y54G2A.26 pptr-1 atg-2 apb-1 Y43F8C.3 plx-1 unc-14 epc-1 unc-44 K10C3.4 hmr-1 dlg-1 dsh-1 unc-5 flcn-1 acy-1 ctbp-1 ptp-1 T13H5.1 W06H8.6
Y32H12A.8 olrn-1 ebax-1 unc-84 F26F12.3 dip-2 dgn-1 scd-1 ncx-3 ceh-27 baz-2 pac-1 ajm-1 unc-70 toe-4 dpy-21 C05A9.2 kal-1 plx-2 miz-1 K09F5.6 gei-4 bet-1 tol-1 ceh-6
cls-3 zoo-1 mnk-1 lrp-2 ncam-1 set-19 vab-1 nsy-1 ttx-1 F07C6.4 igcm-3 set-16 fln-2 Y39G10AR.11 sea-2 C35E7.4 nhr-1 rig-1 unc-94 lgl-1 afd-1 rgs-1 toca-1 egl-44 W03G11.4
egl-30 ceh-20 F52G3.1 grk-1 magi-1 sma-9 obr-3 mig-38 grdn-1 ags-3 syg-2 wdfy-3 bam-2 F57A8.1 unc-73 C17H11.6 frl-1 gei-8 F39C12.1 mtm-5 snx-27 ced-11 lin-59 myrf-2 ten-1
mig-10 Y97E10AR.1 unc-53 nhr-25 hpk-1 daf-4 K05F1.6 cam-1 fmil-1 Y64G10A.7 C06B8.7 ddr-1 zag-1 frm-3 zfh-2 smp-1 daf-3 cnt-2 bug-1 daf-5 rbc-1 ptp-3 chd-7 pqn-41 unc-33

Set: activation of protein kinase activity (GO:0032147)
